microRNA set: presynaptic active zone membrane (GO:0048787)
Species: Mus musculus
Database: miEAA, GO Annotations indirect mature

microRNAs (132):
- mmu-miR-344d-3p
- mmu-miR-297a-5p
- mmu-miR-129-2-3p
- mmu-miR-129-5p
- mmu-miR-466e-5p
- mmu-miR-181a-5p
- mmu-miR-190a-5p
- mmu-miR-218-5p
- mmu-miR-804
- mmu-miR-24-3p
- mmu-miR-199a-5p
- mmu-miR-686
- mmu-miR-1251-5p
- mmu-miR-10a-5p
- mmu-miR-339-5p
- mmu-miR-1897-5p
- mmu-miR-5101
- mmu-miR-384-3p
- mmu-miR-878-3p
- mmu-miR-758-3p
- mmu-miR-1981-5p
- mmu-miR-706
- mmu-miR-691
- mmu-miR-3102-3p
- mmu-miR-19b-3p
- mmu-let-7a-5p
- mmu-miR-329-3p
- mmu-miR-3089-5p
- mmu-miR-466d-5p
- mmu-miR-466o-3p
- mmu-miR-3572-3p
- mmu-miR-3074-5p
- mmu-let-7g-5p
- mmu-miR-687
- mmu-miR-466e-3p
- mmu-miR-5125
- mmu-miR-3110-5p
- mmu-miR-466p-5p
- mmu-miR-216a-5p
- mmu-miR-9-5p
- mmu-miR-297b-5p
- mmu-miR-1192
- mmu-miR-3103-3p
- mmu-miR-124-3p
- mmu-miR-669m-3p
- mmu-miR-882
- mmu-miR-760-5p
- mmu-miR-204-5p
- mmu-miR-297b-3p
- mmu-miR-216b-5p
- mmu-miR-467g
- mmu-miR-875-3p
- mmu-miR-376c-3p
- mmu-miR-324-3p
- mmu-miR-374c-5p
- mmu-miR-1195
- mmu-miR-1b-5p
- mmu-miR-10b-5p
- mmu-miR-362-3p
- mmu-miR-369-3p
- mmu-miR-451a
- mmu-miR-344e-3p
- mmu-miR-1971
- mmu-miR-290a-5p
- mmu-miR-297c-5p
- mmu-miR-539-3p
- mmu-miR-19a-3p
- mmu-miR-694
- mmu-miR-466n-5p
- mmu-miR-1187
- mmu-miR-466i-3p
- mmu-miR-3057-5p
- mmu-miR-669f-3p
- mmu-miR-5124a
- mmu-miR-495-3p
- mmu-miR-574-5p
- mmu-miR-466k
- mmu-miR-223-3p
- mmu-miR-15a-5p
- mmu-miR-3097-5p
- mmu-miR-665-3p
- mmu-miR-466i-5p
- mmu-miR-539-5p
- mmu-miR-327
- mmu-miR-292a-5p
- mmu-let-7f-5p
- mmu-miR-17-5p
- mmu-miR-1961
- mmu-miR-30e-5p
- mmu-miR-34b-5p
- mmu-miR-5121
- mmu-miR-3967
- mmu-miR-696
- mmu-miR-301b-3p
- mmu-miR-466l-5p
- mmu-miR-466c-3p
- mmu-miR-149-5p
- mmu-miR-320-3p
- mmu-miR-592-5p
- mmu-miR-136-5p
- mmu-miR-669b-5p
- mmu-miR-3065-5p
- mmu-miR-340-5p
- mmu-let-7e-5p
- mmu-miR-3092-3p
- mmu-let-7b-5p
- mmu-miR-466a-5p
- mmu-miR-26a-5p
- mmu-miR-466q
- mmu-miR-3473c
- mmu-miR-7b-5p
- mmu-miR-129-1-3p
- mmu-miR-466n-3p
- mmu-miR-466d-3p
- mmu-miR-362-5p
- mmu-miR-466m-3p
- mmu-miR-98-5p
- mmu-miR-410-3p
- mmu-miR-466b-3p
- mmu-miR-185-5p
- mmu-miR-466p-3p
- mmu-miR-374b-5p
- mmu-let-7i-5p
- mmu-miR-669n
- mmu-miR-3473a
- mmu-let-7d-5p
- mmu-miR-541-5p
- mmu-miR-425-5p
- mmu-miR-381-3p
- mmu-miR-466a-3p
- mmu-let-7c-5p
- mmu-miR-1264-3p
